Other disorders of biliary tract
Homo sapiens, Enrichr library PheWeb 2019

Set type: genes mapped to variants associated with a trait
Resource: http://pheweb.sph.umich.edu/

Genes (20):
CNTN6, PROM1, DLGAP2, DAB1, CCL18, ATAD2, NRG3, CLEC6A, CCL23, DNAH5, ID2, ZNF534, OTUB2, FGFBP2, BOD1, CDC50CP, PPP4R4, DDX24, NTAQ1, FGFBP1
